# Factor V deficiency

Organism: Homo sapiens
Source: Enrichr library Rare Diseases GeneRIF ARCHS4 Predictions
Set type: genes associated with a disease
Resource: https://www.ncbi.nlm.nih.gov/gene/about-generif

Genes (200):
A1CF, A2M, ABCB11, ABCB4, ABCC2, ABCC6, ABCG5, ABCG8, ACOX2, ACSL4, ACSM2A, ACSM2B, ACSM5, ACSS3, ADGRG6, ADH1A, ADH6, AFM, AGT, AGXT, AHSG, AKR1C4, ALB, ALDH4A1, AMBP,
ANG, ANGPTL3, AOX1, APCS, APOA2, APOA5, APOB, APOC1, APOC2, APOC3, APOC4-APOC2, APOH, APOM, ARG1, ARSL, ASGR1, ASGR2, ATRN, BAAT, BHMT2, BPIFB2, C2, C2orf72, C3, C4A,
C4B, C4BPA, C4B_2, C5, C6, C8A, C8B, C9, CERS2, CFB, CFH, CFHR2, CFHR4, CFHR5, CFI, COL27A1, CP, CPB2, CPN1, CRYAA, CYP2C8, CYP2C9, CYP2E1, CYP4A11, CYP8B1,
DHRS2, DPYS, DUSP9, EHHADH, ENTPD5, EPHX1, ERRFI1, F10, F11, F13B, F2, F5, F7, F9, FGA, FGB, FGFR4, FGG, FGL1, FMO5, FTCD, G6PC1, GCKR, GJB1, GLUD1,
GPC3, HAO1, HDLBP, HGD, HGFAC, HLF, HNF4A, HNMT, HP, HPD, HPN, HPR, HPX, HRG, HSD17B6, HYAL1, IGFBP1, INHBC, ITIH1, ITIH2, ITIH3, ITIH4, KNG1, LRP5, MAT1A,
MATN3, MBL2, MLXIPL, MST1, MST1P2, MTND4P20, NOMO1, NOMO2, NOTUM, NR0B2, NR1H4, ORM1, ORM2, OSMR, P4HB, PAH, PCSK6, PDIA4, PDIA6, PIPOX, PLG, PLGLB2, PON1, POR, PROC,
PRODH2, PROS1, RBP4, RELN, RNF128, RP11-404G16.2, RP11-407N17.3, RP11-903H12.5, RP4-608O15.3, RP5-966M1.6, RPS6KA3, RRBP1, SAA4, SEC16B, SEC23A, SEMA4G, SERPINA1, SERPINA11, SERPINA3, SERPINA4, SERPINA5, SERPINA7, SERPINC1, SERPIND1, SERPINF1,
SERPINF2, SLC13A5, SLC22A1, SLC22A7, SLC25A47, SLC2A2, SLC38A3, SLC39A14, SLC39A7, SLCO1B1, SMLR1, SNTB1, SULT2A1, SURF4, TDO2, TF, TM4SF5, TM9SF4, UGT1A4, UGT2B10, UGT2B27P, UGT2B4, UGT2B7, UNC93A, VTN
